# positive regulation of epithelial cell proliferation involved in lung morphogenesis

Organism: Macaca mulatta
Source: Gene Ontology annotations
Aspect: biological process
Evidence codes: IEA electronic annotation

Any process that increases the rate or frequency of epithelial cell proliferation that results in the lung attaining its shape.

Genes annotated directly (1):
- CDC42 (cell division cycle 42): involved in, IEA

Identifier: GO:0060501
Parent terms: is a positive regulation of epithelial cell proliferation; is a regulation of epithelial cell proliferation involved in lung morphogenesis
Regulates: positively regulates epithelial cell proliferation involved in lung morphogenesis
